Organism: Homo sapiens
Source: miEAA, GO Annotations indirect mature

microRNAs (65):
- hsa-miR-1224-3p
- hsa-miR-1236-3p
- hsa-miR-1260a
- hsa-miR-1260b
- hsa-miR-1273h-5p
- hsa-miR-133a-3p
- hsa-miR-149-3p
- hsa-miR-150-5p
- hsa-miR-1827
- hsa-miR-1910-3p
- hsa-miR-2116-3p
- hsa-miR-2276-5p
- hsa-miR-24-3p
- hsa-miR-2467-3p
- hsa-miR-30b-3p
- hsa-miR-30c-1-3p
- hsa-miR-30c-2-3p
- hsa-miR-3122
- hsa-miR-3612
- hsa-miR-3620-3p
- hsa-miR-3689a-3p
- hsa-miR-3689b-3p
- hsa-miR-3689c
- hsa-miR-3913-5p
- hsa-miR-3937
- hsa-miR-4281
- hsa-miR-4284
- hsa-miR-4486
- hsa-miR-450a-1-3p
- hsa-miR-4649-5p
- hsa-miR-4713-5p
- hsa-miR-4728-5p
- hsa-miR-4743-5p
- hsa-miR-4793-3p
- hsa-miR-504-5p
- hsa-miR-508-5p
- hsa-miR-532-3p
- hsa-miR-583
- hsa-miR-6089
- hsa-miR-642a-5p
- hsa-miR-650
- hsa-miR-6511a-5p
- hsa-miR-6512-3p
- hsa-miR-6513-5p
- hsa-miR-661
- hsa-miR-6720-5p
- hsa-miR-6729-5p
- hsa-miR-6779-5p
- hsa-miR-6780a-5p
- hsa-miR-6785-5p
- hsa-miR-6788-5p
- hsa-miR-6799-5p
- hsa-miR-6808-5p
- hsa-miR-6849-3p
- hsa-miR-6883-5p
- hsa-miR-6892-3p
- hsa-miR-6893-5p
- hsa-miR-7106-5p
- hsa-miR-7152-3p
- hsa-miR-766-3p
- hsa-miR-7703
- hsa-miR-877-3p
- hsa-miR-887-5p
- hsa-miR-939-3p
- hsa-miR-940

microRNA set: polymeric immunoglobulin receptor activity (GO:0001792)
